GO term: ruffle assembly
Species: Gallus gallus
Database: Gene Ontology annotations
Description: The aggregation, arrangement and bonding together of a set of components to form a ruffle, a projection at the leading edge of a crawling cell; the protrusions are supported by a microfilament meshwork. The formation of ruffles (also called membrane ruffling) is thought to be controlled by a group of enzymes known as Rho GTPases, specifically RhoA, Rac1 and cdc42.
Identifier: GO:0097178
Synonyms: membrane ruffle formation; membrane ruffling
Parent terms: is a ruffle organization; is a plasma membrane bounded cell projection assembly
Aspect: biological process
Evidence codes: IBA biological aspect of ancestor; IEA electronic annotation; ISS sequence or structural similarity

Genes annotated directly (2):
- ARF6 (ADP ribosylation factor 6): involved in, ISS; IEA
- AIF1L (allograft inflammatory factor 1 like): involved in, IBA

Genes annotated directly: involved in, IEA (4):
- BAG4 (BAG cochaperone 4)
- INPP5K (inositol polyphosphate-5-phosphatase K)
- PIP5K1A (phosphatidylinositol-4-phosphate 5-kinase type 1 alpha)
- RAC1 (ras-related C3 botulinum toxin substrate 1 (rho family, small GTP binding protein Rac1))
